Organism: Homo sapiens
Source: Harmonizome dataset InterPro Predicted Protein Domain Annotations
Set type: protein domain
Association: protein-protein domain associations by sequence similarity to domain signatures
Measurement: association by computational motif search

Genes (27):
- AARS1 (alanyl-tRNA synthetase 1)
- AARS2 (alanyl-tRNA synthetase 2, mitochondrial)
- EEF1A1 (eukaryotic translation elongation factor 1 alpha 1)
- EEF1A2 (eukaryotic translation elongation factor 1 alpha 2)
- EEF2 (eukaryotic translation elongation factor 2)
- EEFSEC (eukaryotic elongation factor, selenocysteine-tRNA specific)
- EFL1 (elongation factor like GTPase 1)
- EFTUD2 (elongation factor Tu GTP binding domain containing 2)
- EIF2S3 (eukaryotic translation initiation factor 2 subunit gamma)
- EIF5B (eukaryotic translation initiation factor 5B)
- GAR1 (GAR1 ribonucleoprotein)
- GFM1 (G elongation factor mitochondrial 1)
- GFM2 (GTP dependent ribosome recycling factor mitochondrial GFM2)
- GSPT1 (G1 to S phase transition 1)
- GSPT2 (G1 to S phase transition 2)
- GTPBP1 (GTP binding protein 1)
- GTPBP2 (GTP binding protein 2)
- GUF1 (GTP binding elongation factor GUF1)
- HBS1L (HBS1 like translational GTPase)
- MRPL3 (mitochondrial ribosomal protein L3)
- MTIF2 (mitochondrial translational initiation factor 2)
- NAF1 (nuclear assembly factor 1 ribonucleoprotein)
- PTGES3L-AARSD1 (PTGES3L-AARSD1 readthrough)
- RPL3 (ribosomal protein L3)
- RPL35A (ribosomal protein L35a)
- RPL3L (ribosomal protein L3 like)
- TUFM (Tu translation elongation factor, mitochondrial)

Set: Translation protein, beta-barrel domain
Link: https://www.ebi.ac.uk/interpro/entry/IPR009000
